protein kinase CK2 complex
Saccharomyces cerevisiae S288C, Gene Ontology annotations

A protein complex that possesses protein serine/threonine kinase activity, and contains two catalytic alpha subunits and two regulatory beta subunits. Protein kinase CK2 complexes are found in nearly every subcellular compartment, and can phosphorylate many protein substrates in addition to casein.

Identifier: GO:0005956
Synonyms: casein kinase II complex
Parent terms: is a intracellular protein-containing complex; is a serine/threonine protein kinase complex
Aspect: cellular component
Evidence codes: IBA biological aspect of ancestor; IDA direct assay; IEA electronic annotation; IPI physical interaction; NAS non-traceable author statement

Genes annotated directly (4):
- CKA2 (casein kinase 2 catalytic subunit CKA2): part of, IPI PMID:16265593; NAS PMID:16265593; IDA PMID:8135547; IBA; 1 more
- CKB2 (casein kinase 2 regulatory subunit CKB2): part of, IPI PMID:16265593; NAS PMID:16265593; IDA PMID:8135547; IEA; 1 more
- CKB1 (casein kinase 2 regulatory subunit CKB1): part of, IPI PMID:16265593; NAS PMID:16265593; IDA PMID:8135547; IEA; 1 more
- CKA1 (casein kinase 2 catalytic subunit CKA1): part of, IPI PMID:16265593; IDA PMID:8135547; IBA; IEA
